adenylate cyclase activator activity
Gallus gallus, Gene Ontology annotations

Binds to and increases the activity of adenylate cyclase.

Identifier: GO:0010856
Parent terms: is a cyclase activator activity; is a adenylate cyclase regulator activity
Aspect: molecular function
Evidence codes: IEA electronic annotation

Genes annotated directly (2):
- RAF1 (Raf-1 proto-oncogene, serine/threonine kinase): enables, IEA
- CALM1 (calmodulin 1): enables, IEA
